dorsal spinal cord development
Canis lupus familiaris, Gene Ontology annotations

The process whose specific outcome is the progression of the dorsal region of the spinal cord over time, from its formation to the mature structure. The dorsal region of the mature spinal cord contains neurons that process and relay sensory input.

Identifier: GO:0021516
Parent terms: is a animal gross anatomical part developmental process; part of spinal cord development
Child terms with annotated genes: spinal cord association neuron differentiation (2)
Aspect: biological process
Evidence codes: IBA biological aspect of ancestor; IEA electronic annotation

Genes annotated directly (2):
- DRAXIN (dorsal inhibitory axon guidance protein): involved in, IBA; IEA
- GDNF (glial cell derived neurotrophic factor): involved in, IEA

Further genes annotated to more specific terms (2):
- LHX5 (LIM homeobox 5)
- LHX1 (LIM homeobox 1)
